Relations of Homo sapiens ZNF529 in curated interaction databases, through Pathway Commons

ZNF529 interacts with CUL3 (BioGRID) [PMID 35563538]; ELAVL1 (BioGRID) [PMID 19322201]; MYL2 (IntAct/BioGRID) [PMID 27107012]; SRPK2 (BioGRID) [PMID 26167880].